Organism: Mus musculus
Source: MSigDB 2026.2.Mm, Mammalian Phenotype Ontology

Members (5):
Clec4g, Ifnar1, Eif2ak4, Klrc1, Ifnar2

Set: MP_ABNORMAL_SUSCEPTIBILITY_TO_ADENOVIRIDAE_INFECTION
any anomaly in the likelihood that an organism will develop ill effects from infection with a nonenveloped double stranded DNA virus of 70-90 nm in diameter, with an icosahedral capsid consisting of 240 nonvertex capsomers and 12 vertex capsomers virus or from components of or toxins produced by a virus from this Family
Exact source: MP:0020930
